Organism: Homo sapiens
Source: Alliance of Genome Resources disease annotations
Evidence codes: IAGP association of genotype and phenotype

Associated genes (1):
- CRYGD (crystallin gamma D): implicated, IAGP PMID:12676897

Disease: cataract 7
A cataract that has material basis in variation in the region 17q24.
Identifier: DOID:0110260
Synonyms: cataract 7, cerulean type; CCA1; cerulean cataract; congenital cataract, blue dot type 1; congenital cataract, cerulean type 1; CTRCT7
Parent terms: is a autosomal dominant disease; is a cataract
